# Hand, Foot And Mouth Disease

Organism: Homo sapiens
Source: Harmonizome dataset DisGeNET Gene-Disease Associations
Set type: disease
Association: gene-disease associations curated from genetic association studies
Measurement: genetic association by data aggregation from genome-wide association and other genetic association studies

A viral infectious disease that results_in infection located_in skin, has_material_basis_in Human coxsackievirus A16 or has_material_basis_in Human enterovirus 71, which are transmitted_by contaminated fomites, and transmitted_by contact with nose and throat secretions, saliva, blister fluid and stool of infected persons. The infection has_symptom fever, has_symptom poor appetite, has_symptom malaise, has_symptom sore throat, has_symptom painful sores in the mouth, and has_symptom skin rash on the palms of the hands and soles of the feet. (Human Disease Ontology, DOID_10881)

Genes (60):
PLAAT4 IFNAR2 S100B IL18 MMP8 OAS1 POTEF SCARA3 SCARB2 NOTCH2 CCL4L1 IL22 FN1 RIGI AQP4 VDR ATP1A3 IFNA13 ROBO3 CCL4L2 IFNAR1 HMGB1 INSRR VIP CA10
CXCL8 CRP IL6 GDF1 TGFB1 IFNA1 IL37 DLL1 REN GZMB GDE1 LOC105371045 PLXNA2 CERS1 TLR4 NOTCH1 IL10 ACTB CCL4 SLC6A1 TNF IL13 IFNG CCL2 TLR8
TLR7 CASP3 ATG4B ADRB1 SELPLG IL17F IL4 IL17A DLL4 TLR3

Link: https://www.disgenet.org/browser/0/1/0/C0018572
